Xanthobacter autotrophicus: curated Gene Ontology annotations
Source: UniProt-GOA
Evidence codes: EXP inferred from experiment

(S)-2-haloacid dehalogenase activity (molecular function, GO:0018784)
- dhlB ((S)-2-haloacid dehalogenase): enables, EXP PMID:1744048
